Organism: Homo sapiens
Source: Harmonizome dataset GeneRIF Biological Term Annotations
Set type: biological term
Association: gene-biological term associations from literature-supported statements describing functions of genes
Measurement: association by literature curation

Genes (46):
HAPLN2, CXCL17, FH, MME, EGFR, TP53, HAPLN4, ANK3, PLAAT4, TMEM26, TNFRSF10C, SNCA, ROCK1, IL18, VCAN, OSM, FOXA1, TGFB1, TIMP1, TNFRSF10A, MUC1, CXCL8, AQP5, PLK1, SPP1,
GUSB, NOTCH1, SGPL1, APP, VEGFA, OSMR, NUMB, HBA1, FAM13A, IL6, MMP9, HBB, TNFRSF10B, PTGS2, MIR223, AMPD2, SOD1, FOXP3, TTR, CXCR2, ALPL

Gene list: parenchyma
The tissue characteristic of an organ, as distinguished from associated connective or supporting tissues. (BRENDA Tissue and Enzyme Source Ontology, BTO_0001539)
